Organism: Saccharomyces cerevisiae S288C
Source: Saccharomyces Genome Database phenotype annotations

Genes whose perturbation gives this phenotype (190):
- ADD37: null, systematic mutation set PMID:27693354
- ADH3: null, systematic mutation set PMID:27693354
- AFT1: null, systematic mutation set PMID:27693354
- AFT2: null, systematic mutation set PMID:27693354
- AGP2 (Agp2p): null, systematic mutation set PMID:27693354
- AIM22: null, systematic mutation set PMID:27693354
- AIM34: null, systematic mutation set PMID:27693354
- AIM39: null, systematic mutation set PMID:27693354
- ALB1: null, systematic mutation set PMID:27693354
- AMF1 (Amf1p): null, systematic mutation set PMID:27693354
- ARP5: null, systematic mutation set PMID:27693354
- ARP8: null, systematic mutation set PMID:27693354
- ATG29: null, systematic mutation set PMID:27693354
- ATG5 (Atg5p): null, systematic mutation set PMID:27693354
- BCH2: null, systematic mutation set PMID:27693354
- BFR1 (Bfr1p): null, systematic mutation set PMID:27693354
- BOL3: null, systematic mutation set PMID:27693354
- BUD14: null, systematic mutation set PMID:27693354
- BUD28 (Dubious open reading frame; unlikely to encode a functional protein, based on available experimental and comparative sequence data; not conserved in closely related Saccharomyces species; 98% of ORF overlaps the verified gene RPL22A; diploid mutant displays a weak budding pattern phenotype in a systematic assay): null, systematic mutation set PMID:27693354
- BUD31: null, systematic mutation set PMID:27693354
- CAR1: null, systematic mutation set PMID:27693354
- CEM1: null, systematic mutation set PMID:27693354
- CKB2: null, systematic mutation set PMID:27693354
- COQ6: null, systematic mutation set PMID:27693354
- CPD1 (2',3'-cyclic-nucleotide 3'-phosphodiesterase): null, systematic mutation set PMID:27693354
- CRD1: null, classical genetics, intracellular levels of valine increased by 45.83% relative to wt PMID:31672571
- CYK3: null, systematic mutation set PMID:27693354
- DAL81: null, systematic mutation set PMID:27693354
- DBP1: null, systematic mutation set PMID:27693354
- DFG5: null, systematic mutation set PMID:27693354
- DMC1: null, systematic mutation set PMID:27693354
- DNL4: null, systematic mutation set PMID:27693354
- EAP1: null, systematic mutation set PMID:27693354
- ECM30: null, systematic mutation set PMID:27693354
- ECM34: null, systematic mutation set PMID:27693354
- FAB1: null, systematic mutation set PMID:27693354
- FDO1: null, systematic mutation set PMID:27693354
- FRK1 (protein kinase FRK1): null, systematic mutation set PMID:27693354
- FUI1: null, systematic mutation set PMID:27693354
- GCV2: null, systematic mutation set PMID:27693354
- GCV3 (glycine decarboxylase subunit H): null, systematic mutation set PMID:27693354
- GDE1 (glycerophosphocholine phosphodiesterase): null, systematic mutation set PMID:27693354
- GEA1: null, systematic mutation set PMID:27693354
- GIM3 (tubulin-binding prefolding complex subunit GIM3): null, systematic mutation set PMID:27693354
- GLO4: null, systematic mutation set PMID:27693354
- GLT1: null, systematic mutation set PMID:27693354
- GON7: null, systematic mutation set PMID:27693354
- GSH2: null, systematic mutation set PMID:27693354
- HCR1: null, systematic mutation set PMID:27693354
- HEM14: null, systematic mutation set PMID:27693354
- HFA1: null, systematic mutation set PMID:27693354
- HOC1: null, systematic mutation set PMID:27693354
- HSP12: null, systematic mutation set PMID:27693354
- HTD2: null, systematic mutation set PMID:27693354
- ILV6: reduction of function, classical genetics PMID:29477860
- INA17: null, systematic mutation set PMID:27693354
- IRC25: null, systematic mutation set PMID:27693354
- ISU1: null, systematic mutation set PMID:27693354
- ISW1: null, systematic mutation set PMID:27693354
- ITC1: null, systematic mutation set PMID:27693354
- KAP120: null, systematic mutation set PMID:27693354
- KCS1: null, systematic mutation set PMID:27693354
- KES1 (oxysterol-binding protein KES1): null, systematic mutation set PMID:27693354
- LAT1: null, systematic mutation set PMID:27693354
- LIP2: null, systematic mutation set PMID:27693354
- LMO1: null, systematic mutation set PMID:27693354
- LOC1 (Loc1p): null, systematic mutation set PMID:27693354
- LPD1: null, systematic mutation set PMID:27693354
- LRP1: null, systematic mutation set PMID:27693354
- LST4 (Lst4p): null, systematic mutation set PMID:27693354
- LST7: null, systematic mutation set PMID:27693354
- MAD3: null, systematic mutation set PMID:27693354
- MDJ1: null, systematic mutation set PMID:27693354
- MEC3: null, systematic mutation set PMID:27693354
- MED1: null, systematic mutation set PMID:27693354
- MEF2: null, systematic mutation set PMID:27693354
- MEH1: null, systematic mutation set PMID:27693354
- MGM101: null, systematic mutation set PMID:27693354
- MMT1: null, systematic mutation set PMID:27693354
- MPC2: null, systematic mutation set PMID:27693354
- MRPL17: null, systematic mutation set PMID:27693354
- MRPL27: null, systematic mutation set PMID:27693354
- MRPL51 (mitochondrial 54S ribosomal protein mL43 MRPL51): null, systematic mutation set PMID:27693354
- MRX14: null, systematic mutation set PMID:27693354
- MSE1: null, systematic mutation set PMID:27693354
- MSH1: null, systematic mutation set PMID:27693354
- MSH5: null, systematic mutation set PMID:27693354
- MSS116: null, systematic mutation set PMID:27693354
- MTG2: null, systematic mutation set PMID:27693354
- MTM1 (Mtm1p): null, systematic mutation set PMID:27693354
- NFU1: null, systematic mutation set PMID:27693354
- NUP120: null, systematic mutation set PMID:27693354
- OCA1: null, systematic mutation set PMID:27693354
- PCP1: null, systematic mutation set PMID:27693354
- PDA1: null, systematic mutation set PMID:27693354
- PDX1: null, systematic mutation set PMID:27693354
- PEP12: null, systematic mutation set PMID:27693354
- PEP4: null, systematic mutation set PMID:27693354
- PET127 (Pet127p): null, systematic mutation set PMID:27693354
- PEX3: null, systematic mutation set PMID:27693354
- PEX8: null, systematic mutation set PMID:27693354
- PFK1: null, systematic mutation set PMID:27693354
- PIB2: null, systematic mutation set PMID:27693354
- PIM1: null, systematic mutation set PMID:27693354
- PKH2: null, systematic mutation set PMID:27693354
- POP2: null, systematic mutation set PMID:27693354
- PRM10 (pheromone-regulated protein PRM10): null, systematic mutation set PMID:27693354
- PRO1: null, systematic mutation set PMID:27693354
- PTC6: null, systematic mutation set PMID:27693354
- QRI5: null, systematic mutation set PMID:27693354
- RAD23: null, systematic mutation set PMID:27693354
- REV1: null, systematic mutation set PMID:27693354
- RIM1: null, systematic mutation set PMID:27693354
- RNR4: null, systematic mutation set PMID:27693354
- RNY1: null, systematic mutation set PMID:27693354
- ROD1: null, systematic mutation set PMID:27693354
- RPL1A: null, systematic mutation set PMID:27693354
- RPL1B: null, systematic mutation set PMID:27693354
- RPL20B: null, systematic mutation set PMID:27693354
- RPS10A: null, systematic mutation set PMID:27693354
- RPS27B: null, systematic mutation set PMID:27693354
- RRG1: null, systematic mutation set PMID:27693354
- RTG2: null, systematic mutation set PMID:27693354
- RVS161: null, systematic mutation set PMID:27693354
- SEH1: null, systematic mutation set PMID:27693354
- SIC1: null, systematic mutation set PMID:27693354
- SLM4: null, systematic mutation set PMID:27693354
- SLM5: null, systematic mutation set PMID:27693354
- SLS1: null, systematic mutation set PMID:27693354
- SLX1: null, systematic mutation set PMID:27693354
- SNF8: null, systematic mutation set PMID:27693354
- SNT1: null, systematic mutation set PMID:27693354
- SNT309: null, systematic mutation set PMID:27693354
- SOD1 (superoxide dismutase SOD1): null, classical genetics PMID:27656112
- SOL3: null, systematic mutation set PMID:27693354
- SPO19: null, systematic mutation set PMID:27693354
- SPT10: null, systematic mutation set PMID:27693354
- SRO7: null, systematic mutation set PMID:27693354
- SRS2: null, systematic mutation set PMID:27693354
- SRV2: null, systematic mutation set PMID:27693354
- SVS1: null, systematic mutation set PMID:27693354
- TAF14: null, systematic mutation set PMID:27693354
- TAL1: null, systematic mutation set PMID:27693354
- TCO89: null, systematic mutation set PMID:27693354
- TMA23: null, systematic mutation set PMID:27693354
- TOM6 (Tom6p): null, systematic mutation set PMID:27693354
- TOM70: null, systematic mutation set PMID:27693354
- TOP1: null, systematic mutation set PMID:27693354
- TSR3: null, systematic mutation set PMID:27693354
- UBA3: null, systematic mutation set PMID:27693354
- UBC5: null, systematic mutation set PMID:27693354
- UBP13: null, systematic mutation set PMID:27693354
- VAC14: null, systematic mutation set PMID:27693354
- VAC8: null, systematic mutation set PMID:27693354
- VAM7 (Vam7p): null, systematic mutation set PMID:27693354
- VPS1: null, systematic mutation set PMID:27693354
- VPS20: null, systematic mutation set PMID:27693354
- VPS28: null, systematic mutation set PMID:27693354
- VPS30: null, systematic mutation set PMID:27693354
- VPS52: null, systematic mutation set PMID:27693354
- VPS63: null, systematic mutation set PMID:27693354
- XRN1: null, systematic mutation set PMID:27693354
- YBR085C-A: null, systematic mutation set PMID:27693354
- YBR197C (uncharacterized protein): null, systematic mutation set PMID:27693354
- YBR221W-A: null, systematic mutation set PMID:27693354
- YBR225W: null, systematic mutation set PMID:27693354
- YBR284W: null, systematic mutation set PMID:27693354
- YDC1 (alkaline dihydroceramidase): null, systematic mutation set PMID:27693354
- YDR048C: null, systematic mutation set PMID:27693354
- YDR524C-B: null, systematic mutation set PMID:27693354
- YER181C (uncharacterized protein): null, systematic mutation set PMID:27693354
- YGL152C: null, systematic mutation set PMID:27693354
- YHR175W-A: null, systematic mutation set PMID:27693354
- YIA6: null, systematic mutation set PMID:27693354
- YIG1: null, systematic mutation set PMID:27693354
- YJL119C: null, systematic mutation set PMID:27693354
- YKL169C: null, systematic mutation set PMID:27693354
- YLL044W: null, systematic mutation set PMID:27693354
- YLR402W: null, systematic mutation set PMID:27693354
- YME1: null, systematic mutation set PMID:27693354
- YMR141C: null, systematic mutation set PMID:27693354
- YMR173W-A: null, systematic mutation set PMID:27693354
- YMR196W: null, systematic mutation set PMID:27693354
- YPL113C: null, systematic mutation set PMID:27693354
- YPL114W: null, systematic mutation set PMID:27693354
- YPL162C: null, systematic mutation set PMID:27693354
- YPL182C: null, systematic mutation set PMID:27693354
- YPR071W: null, systematic mutation set PMID:27693354
- YPS7: null, systematic mutation set PMID:27693354
- YPT10 (Rab family GTPase YPT10): null, systematic mutation set PMID:27693354

Phenotype: chemical compound accumulation: increased (valine)
Parent terms: is a chemical compound accumulation: increased
